# regulation of systemic arterial blood pressure mediated by a chemical signal

Organism: Sus scrofa
Source: Gene Ontology annotations
Aspect: biological process
Evidence codes: IEA electronic annotation

The regulation of blood pressure mediated by biochemical signaling: hormonal, autocrine or paracrine.

Genes annotated directly (1):
- SLC2A5 (solute carrier family 2 member 5): involved in, IEA

Further genes annotated to more specific terms (18):
- ACE (angiotensin I converting enzyme)
- ACE2 (angiotensin converting enzyme 2)
- ADRB1 (adrenoceptor beta 1)
- ADRB2 (adrenoceptor beta 2)
- ADRB3 (adrenoceptor beta 3)
- AGT (angiotensinogen)
- AGTR1 (angiotensin II receptor type 1)
- ANPEP (alanyl aminopeptidase, membrane)
- ATP6AP2 (ATPase H+ transporting accessory protein 2)
- CORIN (corin, serine peptidase)
- ECE1 (endothelin converting enzyme 1)
- EDN1 (endothelin 1)
- EDN2 (endothelin 2)
- EDN3 (endothelin 3)
- EDNRB (endothelin receptor type B)
- ENPEP (glutamyl aminopeptidase)
- LOC100515049
- REN (renin)

Identifier: GO:0003044
Synonyms: blood pressure regulation mediated by a chemical signal
Parent terms: is a regulation of systemic arterial blood pressure
Child terms with annotated genes: regulation of systemic arterial blood pressure by hormone (15); regulation of systemic arterial blood pressure by norepinephrine-epinephrine (3)
